Gene list: ABC-1
Species: Homo sapiens
Database: Harmonizome dataset GDSC Cell Line Gene Expression Profiles
Set type: cell line
Association: gene-cell line associations by differential expression of gene across cell lines
Measurement: gene expression by microarray

High expression (182):
ATRN, GAN, SLC29A3, MATCAP2, MTMR12, SENP2, PCSK6, PCYT1A, CYB5R1, CHRNB1, STAT2, SLC11A2, NUP155, CTSV, OSR2, GTF3C2, CLDN6, NXT1, OTUD4, SLK, STXBP6, MCCC1, STT3A, TBX4, TMEM109,
UGP2, ICAM4, WDR70, SLC20A2, VGLL1, SRPRB, ACP1, PSMF1, KIAA0513, ELF5, IDH3B, ATP6V1B1, CUZD1, GOLPH3, TMEM39A, BID, ZFR, SSR3, SULT1E1, ZNF468, PDGFD, SCARA3, ADI1, BBS7, TNKS2,
EIF4G1, ACVR2A, EEA1, LRRC8D, SPRR3, LRIG2, PSME4, FASTKD5, SLC9A6, KAZALD1, NDRG2, PLCE1, FMR1, SELENOT, MAPK1, CYBRD1, UPK2, LPCAT3, AKTIP, MAPKAPK5, DHX57, ZW10, TBC1D12, SENP5, ARMC8,
GTF2B, TCF7L1, MARCHF5, DCUN1D1, CLIC3, EIF4EBP2, ENPP4, ING2, SOS1, NSFL1C, CYTH3, PPM1H, ATP11A, GPD2, KPNA4, UPK1B, SH3YL1, MYNN, PDCD6, WWC2, CHRM2, EFCAB14, GABRE, VPS54, RASGRF1,
WDR26, SLC17A5, FNDC3B, PPP2R3A, PKN2, COMT, DNMT3L, CPZ, ZNF613, SNAP29, SNX5, SNX24, PIP5K1A, LPCAT1, PCYOX1, FDX1, HACD2, PI4KA, SIAH2, LUZP2, SOSTDC1, ZNF702P, DDT, IKZF2, SLC33A1,
UXS1, PEX13, NIPBL, ZG16, ZFYVE9, SLC6A14, TOMM34, GML, EPB41L4A, IGF2BP3, FLII, CRKL, ADAM10, SCD, SLCO4C1, CWF19L1, IGF2, BTRC, VTCN1, PFKFB2, SDHA, ANKH, F11R, AMOT, MAP2K4,
RDX, SUPT7L, ALAD, PIK3CA, WNT6, LGR4, FZD6, PLXNB1, NEU1, ADIPOR1, SH3GLB2, MARCHF6, UBE2L3, HSF1, GSC2, FNTB, NUDT9, RNF13, CSN1S1, MEOX1, ZDHHC7, SEC62, BPGM, MBNL1, SGPP1,
SNX2, ANXA7, ZNF286A, NEK7, ABCC5, GUCY1A2, SLC6A9

Low expression (281):
TKFC NTAN1 UBE2O IRF9 BTN2A2 GSTM2 TCEAL9 RGS5 THAP3 DISC1 STIMATE STATH CHRNB2 MAST2 CORT DYRK3 HAUS6 MYO9B RUFY2 DUS1L TAF6 NSUN5 BTN3A3 SCG2 ERAL1
GARNL3 MRPL4 PGM1 SARM1 LIN28A ZC3HAV1 PSKH1 PLA2G6 SPAG4 SGCB BDH1 VAT1 SNAPC3 FCGR2A NDUFA6 TWF2 GOSR1 NPHS2 RNF126 ZFHX2 FASTKD1 PACSIN2 SAMM50 POLDIP2 THRA
EHD3 FAH LRRFIP1 DOCK4 STX1A CHST2 TM4SF1 DAZL ACTR1B MEST TAPBPL SIRPA FOSL1 NMB ARHGEF7 TPP2 PIPOX FHOD1 TRAF3IP3 GPR68 SIX3 CYP3A5 GSTM1 PBRM1 TNS2
ACADM MOBP PHF20 NT5M GTF3C1 KCNMA1 PDE4A PFKP MAP9 NEB FAM135A SLC25A31 FBXW12 CRLF3 ADAM5 ABI3BP SNUPN SLC4A7 EDNRB CYB5R3 DNAJB5 APOL2 MED27 GRK5 BMP15
MYO5A TIGD6 HIP1 PEX16 MED16 DPF2 IGFBP1 COL4A1 ZMIZ1 CLCF1 C1QTNF1 KLF13 OPRM1 SAMD9 PDE8B DND1 PLCB4 PTPRE SLCO2A1 SEPTIN9 CCDC28B FADS3 RGS14 SOCS2 RPL37A
RHBG EIF1AY SGTA MRPL52 MAF MPHOSPH9 CTNNBL1 CYBA TSC22D3 CNR2 DOK5 LUZP1 TG OGG1 ABHD14A PAICS LTC4S CD1E RHOT2 NSUN5P2 SIN3B ARSA FAM50B RAB5C MS4A3
PENK RASGRP2 CSNK1E GABRG3 P2RX3 DNM1 ACSL5 GNAI2 MUS81 OXTR TRIM10 RNF8 CCDC33 AGPAT4 THAP11 PTPRS WDR18 NRG2 RNASE2 FCGRT CLEC4A NUBP1 KATNB1 RANGRF RAB11FIP2
EIF3FP2 UTP6 DDX11 ZNF428 GNB1 ASIC4 NPHP4 TICAM1 NAG18 NEDD8 BTBD1 GSS TTBK2 TXNIP USP4 GAS6 FOXF1 ESM1 APOC1 BCAN MKRN3 AP1S2 EFS DSPP CAMK2B
ATF2 CTSF FMO5 FGF7 RIPOR1 POLDIP3 PLIN2 FLOT2 PABPN1 DIRAS3 ZNF609 PVT1 FAAH APEX2 KIAA1217 MAST3 BMPER TTLL12 GNB2 SMARCAL1 PIN1P1 NFIX QTGAL HPCA CIAO2B
HSPA12A ACACB CSRP2 ACTR5 NDE1 ALDH2 MADD IGHD SH2D1A FAHD2A CRMP1 CNTRL PRPSAP1 PPP6R2 PPP2R5B STK10 IL20RA HSPB8 ERCC5 GBP1 PGK1 SRP72 PSMB10 RCL1 KLC1
CYLD PRKCA SZT2 FAM86C1P INHBC RGN SPATA2 TBC1D16 ENO3 POU6F1 DEXI RPS6KA6 CCR4 CORO2B PELI2 BIN1 HLA-DPB1 CYB561D2 LMF2 NRGN GSTA3 ITGA4 SCO2 SLC16A10 TGFB2
SOX30 TBCD PMEPA1 PEG3 TIAM2 TNNC2
